# Caffeine metabolism

Organism: Homo sapiens
Source: miEAA, KEGG mature

microRNAs (18):
hsa-miR-6512-3p, hsa-miR-6849-3p, hsa-miR-4252, hsa-miR-141-5p, hsa-miR-6720-5p, hsa-miR-1292-3p, hsa-miR-508-5p, hsa-miR-25-3p, hsa-miR-3128, hsa-miR-4793-3p, hsa-miR-3679-3p, hsa-miR-7703, hsa-miR-8073, hsa-let-7b-5p, hsa-miR-26b-5p, hsa-miR-766-3p, hsa-miR-221-5p, hsa-miR-196a-3p
